# ASCL5 (achaete-scute family bHLH transcription factor 5)

Organism: Homo sapiens
Source: ChEA3 tissue library, all tissues
Content: genes co-expressed with the factor in samples of this tissue

Co-expressed genes (300):
SPECC1L-ADORA2A, BMPR1AP1, CSPG4P13, AC131097.4, AC027682.1, CAPN3, RP11-350J20.9, RP11-123K3.4, CTD-2547E10.6, ZBTB45P1, ENPP7P5, CTD-2312P21.1, RP11-403I13.4, OR2C3, AGAP13P, WFIKKN2, ENPP7P4, RP11-382B18.5, YTHDF3, RP11-343C2.9, HMGB3P22, AK1, PABPC1L2B, SPTLC1P1, LMOD1,
CLSTN2, POLDIP2, RP11-1223D19.2, RP11-697N18.3, PCBP2, AC004381.8, BMS1P3, SYNM, SCIMP, PINK1, PPP1R2, PSAT1P3, MT1X, RP11-112N19.1, CSPG4P11, RP11-106M3.2, RP11-885B4.2, RP11-23J9.7, GOLGA8M, AC023271.1, MTCO1P18, SCAMP1, GPR79P, PTCHD3P1, NEURL4,
RP11-505K9.4, GLUD1P6, CCPG1, AC093724.2, GCDH, PABPC1P10, BMS1P2, GUCY2GP, SSPN, VPS11, CSPG4P10, DDN, GRIP2, H2AZP1, ARHGEF19, SERTM2, RP11-1012A1.7, RP11-141C7.5, CSPG4P12, CTD-2313N18.7, PPP2R2D, RP11-280O24.3, RP3-511B24.5, BMS1P21, SNX18P26,
AC243587.1, HMGN2P5, EBPL, AC005779.2, WHR1B, SMIM26, KLF2P4, RP11-451G4.2, LRRC74B, PFN1P6, PAK6, CSPG4P5, KRTAP5-2, BP-2171C21.2, RNASE4, IFITM4P, SLC19A3, ZBTB45P2, BEND3P3, ALX3, RP11-403P17.5, HTR2C, RCC1L, DEFB109D, TMPOP1,
RP11-170N16.2, BMS1P7, DES, MGC2752, PGBD4P3, CTD-2104P17.1, AF011889.5, KRT17P4, RP4-614O4.11, RP11-903H12.5, NF1P8, AL365273.1, COL28A1, RSU1P3, RP11-50E11.2, RP11-206L10.8, TRIM48, EDA, RP3-465N24.5, TRIOBP, GPAA1P2, FGF22, RP11-1221G12.2, AC010547.9, BANF1P3,
DOC2GP, RP11-235E17.2, RP11-303G3.6, ACYP2, MAFA, ZNRF2P2, MICE, OR6E1P, PDPK2P, SERPINA2, TRIM72, RHEBP1, CYP51A1P2, RP11-96C23.11, AC090958.5, ING5, AC023908.1, MYLK4, CD99P1, CCDC24, ATE1OSP, KIZ, RP11-111F5.5, RP11-403I13.9, PGAM2,
RP11-236F9.2, GFOD3P, RP11-481K16.2, IDI2, OR10AA1P, PFN1P3, PDZK1P1, STAC3, ARL6IP1P3, SSX13P, HMGB1P28, SVIL2P, NFATC3, STRIP1, GS1-600G8.4, RP11-153I24.5, RP11-55J15.2, BRD3OS, FKBP4, RP11-369J21.13, TCEANC2, HOMER2, PPP1R2P1, GABARAPL1, RHOXF1P1,
ZNF512, GFER, ZC3H10, HNRNPA1P14, ARIH2, ACOT6, LARP4P, CDK3, LA16C-306E5.2, ADAM21, DUXAP8, FAM91A3P, LMAN1L, UBXN8, UPK3BP1, RP11-458D21.5, ANKRD62P1, PDPR, DEFB109A, FAM91A1, UBTFL8, RP11-219G10.1, SYNJ2BP-COX16, RP11-392E22.5, RP11-574E24.3,
MYL6B, TACR3, RP11-419L20.2, GPAA1P1, RCL1, PARGP1, PDE4DIP, ARMC10, RP11-141C7.2, PRIM2, ALG10, PLEKHA6, TMEM143, INHCAP, ZNF839, XX-FW81066F1.2, SEC16B, RP11-574K11.31, SLC35E3, KRT8P46, CWC15, CTD-2285G11.1, GRPR, L2HGDH, HNRNPA1P30,
PLA2G15, AC009120.3, H4C3, HAPSTR1, FAM182B, FGF10, EEF1D, SNRPEP6, SIGLEC16, FHL1, RP11-10G12.2, ANG, E2F4, SPNS1, RP11-73B2.6, HCG27, RP5-937E21.8, RP11-795F19.5, CHST12, KRT18P62, STUB1, NRG2, CYP51A1P3, GPR146, RP11-211G3.2,
BMS1, ADPRHL1, AACS, UBE2Q2P16, H3-7, DUXAP9, PFN1P4, FOXN4, RP11-495P10.10, ZNF705A, ADAM20P1, UBE2V1P2, FBP2, MRLN, GTF2H2, OR2A20P, HCG22, OR2A1, TEX21P, AC068279.3, C4orf36, EEF1A1P30, AC002429.5, FAM161B, BAHD1,
ACKR5, RPSAP41, GATD1, UHRF2P1, CTD-2224J9.8, EGFLAM, FUT2, PRCD, LMO7DN, KIAA0040, MTND4P30, GEMIN6, PCBP2P1, ZNF205, MAZ, LARGE1, MYBPC1, ZRANB1, BMS1P4, RPL23AP87, LINC00674, SMURF2P1, MPV17L, TONSL, SUGT1P1
